MGST1 (Homo sapiens): relations recorded in curated interaction databases

MGST1 interacts with ABCC6 (BioGRID) [PMID 29704455]; ACOT9 (BioGRID) [PMID 31536960]; AGPS (BioGRID) [PMID 31536960]; AGR2 (BioGRID) [PMID 30575818]; ARL6IP5 (BioGRID) [PMID 31536960]; ARL8B (BioGRID) [PMID 31536960]; ARMC6 (BioGRID) [PMID 33961781]; ATP5F1B (BioGRID) [PMID 31536960]; ATP5MG (BioGRID) [PMID 31536960]; ATP5MK (BioGRID) [PMID 31536960]; ATP5PB (BioGRID) [PMID 31536960]; ATP6AP1 (BioGRID) [PMID 31536960]; ATP6V0C (BioGRID) [PMID 31536960]; BCAR1 (BioGRID) [PMID 33001583]; BST2 (BioGRID) [PMID 31536960]; CAV2 (IntAct/BioGRID) [PMID 31980649]; CCDC47 (BioGRID) [PMID 35271311]; CD300C (BioGRID) [PMID 33961781]; CDK9 (BioGRID) [PMID 26209609]; COA3 (BioGRID) [PMID 31536960]; COQ9 (BioGRID) [PMID 27499296]; COX7A2 (BioGRID) [PMID 31536960]; COX7A2L (BioGRID) [PMID 31536960]; CTBP1 (IntAct) [PMID 31041561]; CYB5R1 (BioGRID) [PMID 31536960].
MGST1 interacts with CYB5R3 (BioGRID) [PMID 31536960]; DDOST (BioGRID) [PMID 31536960]; DNAJB6 (BioGRID) [PMID 33961781]; DYNC1I2 (BioGRID) [PMID 28718761]; EEF2 (BioGRID) [PMID 31536960]; EGF (IntAct/BioGRID) [PMID 32296183]; EGFR (BioGRID) [PMID 24797263]; EMC1 (BioGRID) [PMID 27342126]; EMC2 (BioGRID) [PMID 27342126]; ERBB2 (IntAct) [PMID 24189400]; ESR2 (BioGRID) [PMID 29509190]; ESRRB (BioGRID) [PMID 24189400]; FXYD3 (IntAct/BioGRID) [PMID 32296183]; FZD7 (IntAct/BioGRID) [PMID 32296183]; GALNT2 (BioGRID) [PMID 31536960]; GNB1 (BioGRID) [PMID 31536960]; GNB2 (BioGRID) [PMID 31536960]; GNB4 (BioGRID) [PMID 31536960]; GNG5 (BioGRID) [PMID 31536960]; HADHA (BioGRID) [PMID 31536960]; HADHB (BioGRID) [PMID 31536960]; HMOX2 (BioGRID) [PMID 31536960]; HNF4A (BIND) [PMID 14988562]; HS2ST1 (BioGRID) [PMID 33961781]; KCNK3 (IntAct) [PMID 36012204].
MGST1 interacts with LAMTOR1 (BioGRID) [PMID 31536960]; LRRK2 (IntAct) [PMID 31046837]; LTC4S (BioGRID/HPRD) [PMID 8954909, 11034337]; LYZL6 (BioGRID) [PMID 33961781]; MAP1LC3B (BioGRID) [PMID 33545068]; MAPT (IntAct) [PMID 35063084]; MLEC (BioGRID) [PMID 31536960]; MMGT1 (BioGRID) [PMID 27342126]; MOGS (BioGRID) [PMID 31536960]; MORF4L1 (BioGRID) [PMID 33961781]; MTCH2 (BioGRID) [PMID 31536960]; NCAPD3 (IntAct) [PMID 29028794]; NDUFA3 (BioGRID) [PMID 31536960]; NELFB (IntAct/BioGRID) [PMID 20195357]; NHLRC2 (BioGRID) [PMID 30397336]; NR2C2 (BioGRID) [PMID 30463901]; OCIAD2 (BioGRID) [PMID 31536960]; OGDH (BioGRID) [PMID 31536960]; OPALIN (BioGRID) [PMID 33961781]; PAK1 (IntAct/BioGRID) [PMID 31980649]; PCYOX1 (BioGRID) [PMID 31536960]; PDHB (BioGRID) [PMID 31536960]; PGRMC2 (BioGRID) [PMID 31536960]; PHB1 (BioGRID) [PMID 31536960]; PHB2 (BioGRID) [PMID 31536960].
MGST1 interacts with PINK1 (BioGRID) [PMID 33961781]; PRDX3 (BioGRID) [PMID 31536960]; RAB11A (IntAct/BioGRID) [PMID 29568061]; RAB1A (BioGRID) [PMID 31536960]; RAB2A (BioGRID) [PMID 31536960]; RAB5C (BioGRID) [PMID 31536960]; RAB6A (BioGRID) [PMID 31536960]; RAB7A (BioGRID) [PMID 31536960]; RAC1 (IntAct/BioGRID) [PMID 31536960, 31980649]; RAF1 (IntAct/BioGRID) [PMID 31980649, 36244648]; RALB (IntAct/BioGRID) [PMID 31980649]; RAMP3 (BioGRID) [PMID 33961781]; RASA1 (IntAct/BioGRID) [PMID 31980649]; RNF4 (BioGRID) [PMID 29180619]; RPN1 (BioGRID) [PMID 31536960]; RPN2 (BioGRID) [PMID 31536960]; SCCPDH (BioGRID) [PMID 31536960]; SEC61B (BioGRID) [PMID 31536960]; SFTPA2 (BioGRID) [PMID 33961781]; SFXN1 (BioGRID) [PMID 31536960]; SIGLEC12 (IntAct/BioGRID) [PMID 32296183]; SLC25A20 (BioGRID) [PMID 31536960]; SLC25A24 (BioGRID) [PMID 31536960]; SLC25A3 (BioGRID) [PMID 31536960]; SLC3A2 (BioGRID) [PMID 31536960].
MGST1 interacts with SPCS1 (BioGRID) [PMID 31536960]; SSR4 (BioGRID) [PMID 31536960]; STAU1 (BioGRID) [PMID 36232890]; STOML2 (BioGRID) [PMID 31536960]; TCTN3 (IntAct/BioGRID) [PMID 26638075]; TGOLN2 (BioGRID) [PMID 35696571]; TIPARP (BioGRID) [PMID 35439318]; TMED10 (BioGRID) [PMID 31536960]; TMEM109 (BioGRID) [PMID 31536960]; TNFRSF10C (IntAct/BioGRID) [PMID 32296183]; TRIM25 (BioGRID) [PMID 29117863]; UBC (BioGRID) [PMID 33141564]; UQCRC2 (BioGRID) [PMID 31536960]; VAPA (BioGRID) [PMID 31536960]; VAPB (BioGRID) [PMID 31536960]; VDAC3 (BioGRID) [PMID 31536960]; VIP (IntAct/BioGRID) [PMID 32296183]; VIRMA (BioGRID) [PMID 29507755]; ZRANB1 (BioGRID) [PMID 35944360].